# cyclin K-CDK12 complex

Organism: Bos taurus
Source: Gene Ontology annotations
Aspect: cellular component
Evidence codes: IEA electronic annotation

A protein complex consisting of cyclin Kand cyclin-dependent kinase 12 (CDK12). Cyclins are characterized by periodicity in protein abundance throughout the cell cycle. Cyclin-dependent kinases represent a family of serine/threonine protein kinases that become active upon binding to a cyclin regulatory partner.

Genes annotated directly (1):
- CDK12 (cyclin dependent kinase 12): part of, IEA

Identifier: GO:0002944
Parent terms: is a cyclin-dependent protein kinase holoenzyme complex
